Organism: Arabidopsis thaliana
Source: Gene Ontology annotations
Aspect: biological process
Evidence codes: IBA biological aspect of ancestor; IDA direct assay; IMP mutant phenotype

Genes annotated directly (18):
- AT1G80950 (Phospholipid/glycerol acyltransferase family protein): acts upstream of or within, IDA PMID:28408542
- AT2G45670 (calcineurin B subunit-like protein): acts upstream of or within, IDA PMID:28408542
- BI1 (BAX inhibitor 1): acts upstream of or within, IMP PMID:19054355
- FAH1: acts upstream of or within, IDA PMID:9353282
- KCS1 (3-ketoacyl-CoA synthase 1): acts upstream of or within, IDA PMID:10074711 | involved in, IBA
- KCS10 (3-ketoacyl-CoA synthase 10): acts upstream of or within, IMP PMID:10655527 | involved in, IBA
- KCS13 (3-ketoacyl-CoA synthase 13): acts upstream of or within, IDA PMID:10074711 | involved in, IBA
- KCS14 (3-ketoacyl-CoA synthase 14): acts upstream of or within, IDA PMID:10074711 | involved in, IBA
- KCS16 (3-ketoacyl-CoA synthase 16): acts upstream of or within, IMP PMID:7734965 | involved in, IBA
- KCS17 (3-ketoacyl-CoA synthase 17): acts upstream of or within, IMP PMID:7734965 | involved in, IBA
- KCS18 (3-ketoacyl-CoA synthase 18): acts upstream of or within, IMP PMID:7734965 | involved in, IBA
- KCS21 (3-ketoacyl-CoA synthase 21): acts upstream of or within, IDA PMID:10330468 | involved in, IBA
- KCS4 (3-ketoacyl-CoA synthase 4): acts upstream of or within, IDA PMID:10330468 | involved in, IBA
- KCS5 (3-ketoacyl-CoA synthase 5): acts upstream of or within, IDA PMID:10330468 | involved in, IBA
- KCS6 (3-ketoacyl-CoA synthase 6): acts upstream of or within, IDA PMID:10330468 | involved in, IBA
- KCS7 (3-ketoacyl-CoA synthase 7): acts upstream of or within, IDA PMID:10330468 | involved in, IBA
- KCS8 (3-ketoacyl-CoA synthase 8): acts upstream of or within, IMP PMID:7734965 | involved in, IBA
- KCS9 (3-ketoacyl-CoA synthase 9): acts upstream of or within, IDA PMID:10330468 | involved in, IBA

Genes annotated directly: involved in, IBA (7):
- KCS12 (3-ketoacyl-CoA synthase 12)
- KCS20 (3-ketoacyl-CoA synthase 20)
- KCS15 (3-ketoacyl-CoA synthase 15)
- KCS19 (3-ketoacyl-CoA synthase 19)
- KCS2 (3-ketoacyl-CoA synthase 2)
- KCS11 (3-ketoacyl-CoA synthase 11)
- KCS3 (3-ketoacyl-CoA synthase 3)

Further genes annotated to more specific terms (27):
- PAS2 (Protein-tyrosine phosphatase-like, PTPLA)
- FAD5 (fatty acid desaturase 5)
- AT1G75000 (GNS1/SUR4 membrane protein family)
- LAG13 (LAG1 longevity assurance-like protein)
- AT4G13840 (HXXXD-type acyl-transferase family protein)
- CER10 (3-oxo-5-alpha-steroid 4-dehydrogenase family protein)
- CYP86B1 (cytochrome P450, family 86, subfamily B, polypeptide 1)
- AT3G15870 (Fatty acid desaturase family protein)
- ADS4 (Fatty acid desaturase family protein)
- ADS1
- KCR1 (beta-ketoacyl reductase 1)
- LAG1 (TRAM, LAG1 and CLN8 (TLC) lipid-sensing domain containing protein)
- ABCD1 (peroxisomal ABC transporter 1)
- PAS1 (FKBP-type peptidyl-prolyl cis-trans isomerase family protein)
- AT1G06100 (Fatty acid desaturase family protein)
- AT3G06460 (GNS1/SUR4 membrane protein family)
- CB5-B (cytochrome B5 isoform B)
- AT1G43580 (Sphingomyelin synthetase family protein)
- AT3G06470 (GNS1/SUR4 membrane protein family)
- AT3G23840 (HXXXD-type acyl-transferase family protein)
- CER2 (HXXXD-type acyl-transferase family protein)
- AT1G06360 (Fatty acid desaturase family protein)
- AT1G06090 (Fatty acid desaturase family protein)
- AT1G06120 (Fatty acid desaturase family protein)
- ADS2 (16:0delta9 desaturase 2)
- MYB30 (myb domain protein 30)
- HOS3-1 (GNS1/SUR4 membrane protein family)

GO term: very long-chain fatty acid metabolic process
The chemical reactions and pathways involving a very long-chain fatty acid. A very long-chain fatty acid has an aliphatic tail containing more than 22 carbons.
Identifier: GO:0000038
Synonyms: very long chain fatty acid metabolic process; very-long-chain fatty acid metabolic process; very-long-chain fatty acid metabolism
Parent terms: is a fatty acid metabolic process
Child terms with annotated genes: very long-chain fatty acid catabolic process (1); very long-chain fatty acid biosynthetic process (28)
